GDP phosphatase activity
Mus musculus, Gene Ontology annotations

Catalysis of the reaction: GDP + H2O = GMP + phosphate.

Identifier: GO:0004382
Synonyms: guanosine diphosphatase activity; guanosine-diphosphatase activity
Parent terms: is a nucleoside diphosphate phosphatase activity
Aspect: molecular function
Evidence codes: EXP inferred from experiment; IBA biological aspect of ancestor; IDA direct assay; IEA electronic annotation; ISO sequence orthology; ISS sequence or structural similarity

Genes annotated directly (12):
- Cant1 (calcium activated nucleotidase 1): enables, IBA; IEA; ISO; ISO PMID:12167635
- Gbp7 (guanylate binding protein 7): enables, EXP PMID:21551061; EXP PMID:31689351
- Entpd3 (ectonucleoside triphosphate diphosphohydrolase 3): enables, IBA; ISO
- Entpd2 (ectonucleoside triphosphate diphosphohydrolase 2): enables, ISS; IBA; ISO; IEA
- Entpd6 (ectonucleoside triphosphate diphosphohydrolase 6): enables, ISS; IBA; ISO; IEA
- Gbp2 (guanylate binding protein 2): enables, ISO
- Entpd5 (ectonucleoside triphosphate diphosphohydrolase 5): enables, IDA PMID:21074248; IBA; IEA; ISO
- Entpd7 (ectonucleoside triphosphate diphosphohydrolase 7): enables, IBA
- Gbp2b (guanylate binding protein 2b): enables, IEA; ISO
- Entpd1 (ectonucleoside triphosphate diphosphohydrolase 1): enables, ISS; IBA; ISO; IEA
- Entpd8 (ectonucleoside triphosphate diphosphohydrolase 8): enables, IBA
- Entpd4 (ectonucleoside triphosphate diphosphohydrolase 4): enables, IEA; ISS; IBA; ISO
